microRNA set: Ep300
Species: Mus musculus
Database: miEAA, TransmiR Transcription factors precursor

microRNAs (772):
mmu-mir-26b, mmu-mir-7068, mmu-mir-3094, mmu-mir-135b, mmu-mir-875, mmu-mir-6352, mmu-mir-3569, mmu-mir-153, mmu-mir-7118, mmu-mir-20a, mmu-mir-8098, mmu-mir-7015, mmu-mir-7038, mmu-mir-6999, mmu-mir-8111, mmu-mir-30e, mmu-mir-155, mmu-mir-344e, mmu-mir-3072, mmu-mir-5046, mmu-mir-8095, mmu-mir-3084-2, mmu-mir-1191b, mmu-mir-5616, mmu-mir-99b,
mmu-mir-302c, mmu-mir-677, mmu-mir-1946b, mmu-mir-130b, mmu-mir-326, mmu-mir-363, mmu-mir-181c, mmu-mir-6976, mmu-mir-7090, mmu-mir-6541, mmu-mir-680-1, mmu-mir-345, mmu-mir-2861, mmu-mir-1668, mmu-mir-695, mmu-mir-12205, mmu-mir-3154, mmu-mir-7006, mmu-mir-6986, mmu-mir-1958, mmu-mir-8112, mmu-mir-7065, mmu-mir-196b, mmu-mir-6998, mmu-mir-7668,
mmu-mir-7658, mmu-mir-744, mmu-mir-6950, mmu-mir-7034, mmu-mir-8092, mmu-mir-3095, mmu-mir-12197, mmu-mir-7052, mmu-mir-367, mmu-mir-7683, mmu-mir-1249, mmu-mir-700, mmu-mir-24-2, mmu-mir-7677, mmu-mir-760, mmu-mir-5129, mmu-mir-574, mmu-mir-7670, mmu-mir-1938, mmu-mir-3068, mmu-mir-3104, mmu-mir-7028, mmu-mir-8116, mmu-mir-12201, mmu-mir-7007,
mmu-mir-484, mmu-mir-7117, mmu-mir-12181, mmu-mir-31, mmu-mir-343, mmu-mir-7035, mmu-mir-5710, mmu-mir-6957, mmu-mir-6907, mmu-mir-7229, mmu-mir-686, mmu-mir-6238, mmu-mir-1933, mmu-mir-504, mmu-mir-130c, mmu-mir-1955, mmu-mir-1930, mmu-mir-7004, mmu-mir-6965, mmu-mir-339, mmu-mir-28a, mmu-mir-496b, mmu-mir-7044, mmu-mir-1968, mmu-mir-151,
mmu-mir-7647, mmu-mir-12198, mmu-mir-1956, mmu-mir-5624, mmu-mir-6954, mmu-mir-6917, mmu-mir-19b-2, mmu-mir-29c, mmu-mir-27b, mmu-mir-1927, mmu-mir-6902, mmu-mir-6932, mmu-mir-181d, mmu-mir-9-1, mmu-mir-6415, mmu-mir-324, mmu-mir-6939, mmu-mir-5101, mmu-mir-7013, mmu-mir-6938, mmu-mir-219a-1, mmu-mir-1945, mmu-mir-6335, mmu-let-7b, mmu-mir-7020,
mmu-mir-221, mmu-mir-5112, mmu-mir-3076, mmu-mir-7687, mmu-mir-181a-1, mmu-mir-709, mmu-mir-7231, mmu-mir-6417, mmu-mir-7648, mmu-mir-6929, mmu-mir-3967, mmu-mir-290a, mmu-mir-8096, mmu-mir-665, mmu-mir-29a, mmu-mir-335, mmu-mir-8106, mmu-mir-6769b, mmu-mir-23b, mmu-mir-8093, mmu-mir-7214, mmu-mir-1904, mmu-mir-1970b, mmu-mir-6910, mmu-mir-149,
mmu-mir-7078, mmu-mir-301b, mmu-mir-6937, mmu-mir-7653, mmu-mir-96, mmu-mir-7220, mmu-mir-5134, mmu-mir-7000, mmu-mir-7236, mmu-mir-203b, mmu-mir-7223, mmu-mir-7081, mmu-mir-7051, mmu-mir-467h, mmu-mir-3088, mmu-mir-7b, mmu-mir-671, mmu-mir-1951, mmu-mir-30c-2, mmu-mir-3077, mmu-mir-208a, mmu-mir-1963, mmu-mir-5125, mmu-mir-7091, mmu-mir-705,
mmu-mir-6236, mmu-mir-708, mmu-mir-337, mmu-mir-6387, mmu-mir-7046, mmu-mir-203, mmu-mir-1983, mmu-mir-6900, mmu-mir-7226, mmu-mir-7009, mmu-mir-6949, mmu-mir-5133, mmu-let-7g, mmu-mir-6995, mmu-mir-6376, mmu-mir-582, mmu-mir-3100, mmu-mir-7002, mmu-mir-344h-1, mmu-mir-1839, mmu-mir-150, mmu-mir-688, mmu-mir-7a-1, mmu-mir-6947, mmu-mir-6896,
mmu-mir-5123, mmu-mir-5626, mmu-mir-3113, mmu-mir-8099-1, mmu-mir-148b, mmu-mir-125a, mmu-mir-92b, mmu-mir-103-2, mmu-mir-3473f, mmu-mir-129b, mmu-mir-7661, mmu-mir-3103, mmu-mir-497b, mmu-mir-7680, mmu-mir-21a, mmu-mir-6967-2, mmu-mir-8101, mmu-mir-7213, mmu-mir-293, mmu-mir-7041, mmu-mir-3101, mmu-mir-34c, mmu-mir-6931, mmu-mir-34a, mmu-mir-186,
mmu-mir-6410, mmu-mir-3079, mmu-mir-6981, mmu-mir-7049, mmu-mir-7075, mmu-mir-7666, mmu-mir-3971, mmu-mir-3074-2, mmu-mir-7237, mmu-mir-5623, mmu-mir-6899, mmu-mir-92a-1, mmu-mir-3102, mmu-mir-200b, mmu-mir-3473e, mmu-mir-7082, mmu-mir-5132, mmu-mir-7032, mmu-mir-12187, mmu-mir-3078, mmu-let-7c-2, mmu-mir-9-3, mmu-mir-8113, mmu-mir-130a, mmu-mir-5615-2,
mmu-mir-6934, mmu-mir-107, mmu-mir-101b, mmu-mir-344d-3, mmu-mir-7037, mmu-mir-6972, mmu-mir-7676-1, mmu-mir-6380, mmu-mir-9b-2, mmu-mir-6905, mmu-mir-7024, mmu-mir-7086, mmu-mir-7074, mmu-mir-3108, mmu-mir-3073b, mmu-mir-1962, mmu-mir-1192, mmu-mir-8103, mmu-mir-140, mmu-mir-7064, mmu-mir-7014, mmu-mir-6926, mmu-mir-7657, mmu-mir-449a, mmu-mir-210,
mmu-mir-7679, mmu-mir-6897, mmu-mir-1949, mmu-mir-6909, mmu-mir-18b, mmu-mir-1960, mmu-mir-7011, mmu-mir-93, mmu-mir-7027, mmu-mir-6362, mmu-mir-599, mmu-mir-6241, mmu-mir-24-1, mmu-mir-26a-1, mmu-mir-33, mmu-mir-6240, mmu-mir-449b, mmu-mir-3547, mmu-mir-3965, mmu-mir-344c, mmu-mir-1948, mmu-mir-7066, mmu-mir-1943, mmu-mir-3112, mmu-mir-7016,
mmu-mir-1894, mmu-mir-19b-1, mmu-mir-7227, mmu-mir-12189, mmu-mir-7031, mmu-mir-7022, mmu-mir-5104, mmu-mir-12206, mmu-mir-1970c, mmu-mir-1942, mmu-mir-681, mmu-mir-7219, mmu-mir-30d, mmu-mir-6911, mmu-mir-6406, mmu-mir-1843b, mmu-mir-6537, mmu-mir-7012, mmu-mir-100, mmu-mir-3097, mmu-mir-292a, mmu-mir-1892, mmu-mir-1b, mmu-mir-28c, mmu-mir-7088,
mmu-mir-12185, mmu-mir-295, mmu-mir-488, mmu-mir-3475, mmu-mir-25, mmu-mir-877, mmu-mir-1898, mmu-mir-7651, mmu-mir-6361, mmu-mir-7023, mmu-mir-3473d, mmu-mir-8094, mmu-mir-1a-2, mmu-mir-8109, mmu-mir-199a-1, mmu-mir-6967-1, mmu-mir-12192, mmu-mir-3109, mmu-mir-7021, mmu-mir-3968, mmu-mir-146b, mmu-mir-3071, mmu-mir-6546, mmu-mir-15a, mmu-mir-7077,
mmu-mir-1231, mmu-mir-6953, mmu-mir-124-1, mmu-mir-7062, mmu-mir-762, mmu-mir-302a, mmu-mir-214, mmu-mir-139, mmu-mir-6945, mmu-mir-7089, mmu-mir-6409, mmu-mir-7053, mmu-mir-7040, mmu-mir-6952, mmu-mir-141, mmu-mir-8114, mmu-mir-294, mmu-mir-6918, mmu-mir-7054, mmu-mir-7684, mmu-mir-5135, mmu-mir-1195, mmu-mir-8115, mmu-mir-9769, mmu-mir-6962,
mmu-mir-6394, mmu-mir-6961, mmu-mir-874, mmu-mir-7665, mmu-mir-1190, mmu-mir-6964, mmu-mir-935, mmu-mir-674, mmu-mir-291a, mmu-mir-687, mmu-mir-190a, mmu-mir-5098, mmu-mir-8097, mmu-let-7f-2, mmu-mir-7033, mmu-mir-7663, mmu-mir-7057, mmu-mir-7116, mmu-mir-6985, mmu-mir-7050, mmu-mir-6955, mmu-mir-290b, mmu-mir-7055, mmu-mir-330, mmu-mir-3057,
mmu-mir-1941, mmu-mir-12186, mmu-mir-568, mmu-mir-8100, mmu-mir-9768, mmu-mir-7058, mmu-mir-138-2, mmu-mir-5113, mmu-mir-7030, mmu-mir-12203, mmu-mir-3058, mmu-mir-466q, mmu-mir-6400, mmu-mir-6346, mmu-mir-6913, mmu-mir-7659, mmu-mir-6930, mmu-mir-1902, mmu-mir-7243, mmu-mir-3572, mmu-mir-142b, mmu-mir-7240, mmu-mir-7656, mmu-mir-6920, mmu-mir-7059,
mmu-mir-9-2, mmu-mir-704, mmu-mir-5130, mmu-mir-125b-1, mmu-mir-29b-2, mmu-mir-6923, mmu-mir-6933, mmu-mir-7067, mmu-mir-6385, mmu-mir-6915, mmu-mir-344b, mmu-mir-707, mmu-mir-5619, mmu-mir-540, mmu-mir-8104, mmu-mir-292b, mmu-mir-8120, mmu-mir-7045, mmu-mir-6989, mmu-mir-301a, mmu-mir-6975, mmu-mir-8110, mmu-mir-12191, mmu-mir-7216, mmu-mir-6539,
mmu-mir-6980, mmu-mir-12180, mmu-mir-497a, mmu-mir-6990, mmu-mir-7225, mmu-mir-3084-1, mmu-mir-486b, mmu-mir-7003, mmu-mir-8102, mmu-mir-8119, mmu-mir-6978, mmu-mir-6367, mmu-mir-3066, mmu-mir-7094-1, mmu-mir-6540, mmu-mir-6928, mmu-mir-6987, mmu-mir-5104b, mmu-mir-6974, mmu-mir-21c, mmu-mir-122, mmu-mir-346, mmu-mir-7043, mmu-mir-200a, mmu-mir-7061,
mmu-mir-7650, mmu-mir-6960, mmu-mir-6958, mmu-mir-3473c, mmu-mir-6997, mmu-mir-144, mmu-mir-6942, mmu-mir-302b, mmu-mir-12188, mmu-mir-1936, mmu-mir-5620, mmu-mir-8118, mmu-mir-361, mmu-mir-3535, mmu-mir-6908, mmu-mir-1934, mmu-mir-5116, mmu-mir-6904, mmu-mir-6935, mmu-mir-7019, mmu-mir-3073a, mmu-mir-6922, mmu-mir-6921, mmu-mir-761, mmu-mir-6927,
mmu-mir-5107, mmu-mir-8107, mmu-mir-3083b, mmu-mir-200c, mmu-let-7e, mmu-mir-1306, mmu-mir-5100, mmu-mir-6988, mmu-mir-7047, mmu-mir-7084, mmu-mir-344h-2, mmu-mir-6348, mmu-mir-7008, mmu-mir-19a, mmu-mir-1198, mmu-mir-342, mmu-mir-7087, mmu-mir-6538, mmu-mir-1981, mmu-mir-7056, mmu-mir-1907, mmu-mir-1966, mmu-mir-145a, mmu-mir-6481, mmu-mir-6946,
mmu-mir-302d, mmu-mir-701, mmu-mir-101c, mmu-mir-697, mmu-mir-12194, mmu-mir-211, mmu-mir-7080, mmu-mir-7017, mmu-mir-199b, mmu-mir-7042, mmu-mir-7079, mmu-mir-194-2, mmu-mir-693, mmu-mir-6345, mmu-mir-15b, mmu-mir-30c-1, mmu-mir-207, mmu-mir-146a, mmu-mir-212, mmu-mir-6944, mmu-mir-6919, mmu-mir-7235, mmu-mir-6413, mmu-mir-12178, mmu-mir-16-1,
mmu-mir-12182, mmu-mir-12193, mmu-mir-684-2, mmu-mir-6901, mmu-mir-182, mmu-mir-378a, mmu-mir-222, mmu-mir-6391, mmu-mir-7063, mmu-mir-6898, mmu-mir-7676-2, mmu-mir-7672, mmu-mir-872, mmu-mir-328, mmu-mir-7115, mmu-mir-92a-2, mmu-mir-7667, mmu-mir-6912, mmu-mir-5122, mmu-mir-6973b, mmu-mir-128-2, mmu-mir-106a, mmu-mir-7a-2, mmu-mir-6951, mmu-mir-6994,
mmu-mir-7048, mmu-mir-5114, mmu-mir-6401, mmu-mir-3093, mmu-mir-692-2, mmu-mir-7073, mmu-mir-721, mmu-mir-711, mmu-mir-546, mmu-mir-6970, mmu-mir-192, mmu-mir-6347, mmu-mir-181b-1, mmu-mir-1928, mmu-mir-491, mmu-mir-3473g, mmu-mir-133a-1, mmu-mir-7678, mmu-mir-6516, mmu-mir-6914, mmu-mir-5618, mmu-mir-344-1, mmu-mir-6366, mmu-mir-5136, mmu-mir-425,
mmu-mir-6948, mmu-mir-20b, mmu-mir-291b, mmu-mir-6983, mmu-mir-6365, mmu-mir-1271, mmu-mir-18a, mmu-mir-3067, mmu-mir-3091, mmu-mir-5617, mmu-mir-6984, mmu-mir-331, mmu-mir-26a-2, mmu-mir-6924, mmu-mir-1893, mmu-mir-122b, mmu-mir-429, mmu-mir-423, mmu-mir-5627, mmu-mir-22, mmu-mir-7036a, mmu-mir-196a-2, mmu-mir-3075, mmu-mir-7069, mmu-mir-3089,
mmu-mir-27a, mmu-mir-8105, mmu-mir-5121, mmu-mir-6963, mmu-mir-34b, mmu-mir-3064, mmu-mir-350, mmu-mir-7036b, mmu-mir-2139, mmu-mir-706, mmu-mir-6386, mmu-mir-143, mmu-mir-6369, mmu-mir-5625, mmu-mir-30a, mmu-mir-7029, mmu-mir-1291, mmu-mir-2137, mmu-mir-106b, mmu-mir-7001, mmu-mir-499, mmu-mir-12184, mmu-mir-142a, mmu-mir-101a, mmu-mir-195a,
mmu-mir-126a, mmu-mir-5709, mmu-mir-16-2, mmu-mir-6977, mmu-mir-702, mmu-mir-6993, mmu-mir-7070, mmu-mir-664, mmu-mir-223, mmu-mir-1929, mmu-mir-6959, mmu-mir-7655, mmu-mir-6397, mmu-mir-7211, mmu-mir-451a, mmu-mir-3960, mmu-mir-3082, mmu-mir-29b-1, mmu-mir-185, mmu-mir-3618, mmu-mir-7092, mmu-mir-5615-1, mmu-mir-98, mmu-mir-12196, mmu-mir-6402,
mmu-mir-7669, mmu-mir-3069, mmu-mir-6943, mmu-mir-1964, mmu-mir-6971, mmu-mir-124-3, mmu-mir-7660, mmu-mir-1843a, mmu-mir-199a-2, mmu-mir-7652, mmu-mir-3063, mmu-mir-3092, mmu-mir-152, mmu-mir-23a, mmu-mir-7671, mmu-mir-3098, mmu-mir-148a, mmu-mir-7039, mmu-mir-1931, mmu-mir-592, mmu-mir-6966, mmu-mir-718, mmu-mir-6969, mmu-mir-12202, mmu-mir-3061,
mmu-mir-3962, mmu-mir-7675, mmu-mir-7233, mmu-mir-1903, mmu-mir-1967, mmu-let-7i, mmu-mir-5103, mmu-mir-103-1, mmu-mir-6405, mmu-mir-5622, mmu-mir-6903, mmu-mir-8108, mmu-mir-6418, mmu-mir-652, mmu-mir-5131, mmu-mir-6992, mmu-mir-7649, mmu-mir-7060, mmu-mir-1950, mmu-mir-320, mmu-mir-338, mmu-mir-3074-1, mmu-mir-6359, mmu-mir-694, mmu-mir-719,
mmu-mir-7005, mmu-mir-6982, mmu-mir-6715, mmu-mir-219c, mmu-mir-129-2, mmu-mir-147, mmu-mir-17, mmu-mir-7026, mmu-mir-598, mmu-mir-7682, mmu-mir-7119, mmu-mir-3620, mmu-mir-3062, mmu-mir-7662, mmu-mir-6936, mmu-mir-7674, mmu-let-7a-2, mmu-mir-6973a, mmu-mir-6996, mmu-mir-7212, mmu-mir-449c, mmu-mir-7072, mmu-mir-3060, mmu-mir-486a, mmu-mir-1982,
mmu-mir-6956, mmu-mir-5124a, mmu-mir-698, mmu-mir-7094-2, mmu-mir-3087, mmu-mir-128-1, mmu-mir-8090, mmu-mir-132, mmu-mir-5621, mmu-mir-670, mmu-mir-129-1, mmu-mir-6374, mmu-mir-6968, mmu-mir-7681, mmu-mir-6407, mmu-mir-191, mmu-mir-6916, mmu-mir-183, mmu-mir-6979, mmu-mir-6244, mmu-mir-7085, mmu-mir-6371
